ACETYLCHOLINE CHLORIDE
Homo sapiens, DSigDB

Evidence: approved drug, PubChem bioassay activity

Targets (15):
- CHRM1 (cholinergic receptor muscarinic 1)
- CHRM3 (cholinergic receptor muscarinic 3)
- CHRM4 (cholinergic receptor muscarinic 4)
- CHRM5 (cholinergic receptor muscarinic 5)
- DRD1 (dopamine receptor D1)
- DRD2 (dopamine receptor D2)
- MCOLN3 (mucolipin TRP cation channel 3)
- MRGPRX1 (MAS related GPR family member X1)
- NPY1R (neuropeptide Y receptor Y1)
- NPY2R (neuropeptide Y receptor Y2)
- SLC5A7 (solute carrier family 5 member 7): IC50 0.566072 uM; IC50 6.26433 uM
- TNNC1 (troponin C1, slow skeletal and cardiac type)
- TNNI3 (troponin I3, cardiac type)
- TNNT2 (troponin T2, cardiac type)
- TRHR (thyrotropin releasing hormone receptor)
